Organism: Saccharomyces cerevisiae
Source: YeastEnrichr library GO Biological Process 2018
Set type: genes annotated to a Gene Ontology biological process

Genes (10):
AIR1, AIR2, BCD1, CCM1, DBR1, DTD1, MTR4, PAP2, TRF5, URB2

Set: ncRNA metabolic process (GO:0034660)
